Organism: Homo sapiens
Source: miEAA, miRWalk GO mature

microRNAs (128):
- hsa-let-7a-5p
- hsa-let-7b-5p
- hsa-let-7c-5p
- hsa-let-7e-5p
- hsa-let-7f-1-3p
- hsa-let-7f-5p
- hsa-miR-1-3p
- hsa-miR-100-5p
- hsa-miR-103a-3p
- hsa-miR-106a-5p
- hsa-miR-106b-3p
- hsa-miR-106b-5p
- hsa-miR-10a-5p
- hsa-miR-10b-5p
- hsa-miR-1180-3p
- hsa-miR-1224-3p
- hsa-miR-1226-3p
- hsa-miR-1229-3p
- hsa-miR-124-3p
- hsa-miR-125b-5p
- hsa-miR-126-3p
- hsa-miR-1260b
- hsa-miR-128-3p
- hsa-miR-1295a
- hsa-miR-1296-5p
- hsa-miR-130b-3p
- hsa-miR-130b-5p
- hsa-miR-140-5p
- hsa-miR-148b-3p
- hsa-miR-149-5p
- hsa-miR-151a-5p
- hsa-miR-155-5p
- hsa-miR-15a-5p
- hsa-miR-15b-5p
- hsa-miR-16-5p
- hsa-miR-17-5p
- hsa-miR-181a-5p
- hsa-miR-181b-5p
- hsa-miR-182-5p
- hsa-miR-183-5p
- hsa-miR-186-5p
- hsa-miR-18a-3p
- hsa-miR-18a-5p
- hsa-miR-191-5p
- hsa-miR-192-5p
- hsa-miR-193a-3p
- hsa-miR-193b-3p
- hsa-miR-194-5p
- hsa-miR-196a-5p
- hsa-miR-197-3p
- hsa-miR-19b-3p
- hsa-miR-205-5p
- hsa-miR-20a-5p
- hsa-miR-21-5p
- hsa-miR-215-5p
- hsa-miR-22-5p
- hsa-miR-221-3p
- hsa-miR-222-3p
- hsa-miR-23a-3p
- hsa-miR-23b-3p
- hsa-miR-24-3p
- hsa-miR-25-3p
- hsa-miR-26a-5p
- hsa-miR-26b-5p
- hsa-miR-27b-3p
- hsa-miR-296-3p
- hsa-miR-29a-3p
- hsa-miR-30a-3p
- hsa-miR-30a-5p
- hsa-miR-30b-5p
- hsa-miR-30c-5p
- hsa-miR-30d-5p
- hsa-miR-31-5p
- hsa-miR-3176
- hsa-miR-320a-3p
- hsa-miR-324-3p
- hsa-miR-324-5p
- hsa-miR-326
- hsa-miR-328-3p
- hsa-miR-330-3p
- hsa-miR-331-3p
- hsa-miR-339-5p
- hsa-miR-340-5p
- hsa-miR-342-3p
- hsa-miR-346
- hsa-miR-34a-5p
- hsa-miR-361-3p
- hsa-miR-361-5p
- hsa-miR-363-3p
- hsa-miR-375-3p
- hsa-miR-378a-5p
- hsa-miR-421
- hsa-miR-423-3p
- hsa-miR-423-5p
- hsa-miR-425-5p
- hsa-miR-4326
- hsa-miR-450a-5p
- hsa-miR-455-3p
- hsa-miR-484
- hsa-miR-500a-5p
- hsa-miR-503-5p
- hsa-miR-504-5p
- hsa-miR-505-3p
- hsa-miR-505-5p
- hsa-miR-532-3p
- hsa-miR-548b-3p
- hsa-miR-590-3p
- hsa-miR-615-3p
- hsa-miR-7-1-3p
- hsa-miR-7-5p
- hsa-miR-744-5p
- hsa-miR-760
- hsa-miR-766-3p
- hsa-miR-769-3p
- hsa-miR-769-5p
- hsa-miR-874-3p
- hsa-miR-877-3p
- hsa-miR-877-5p
- hsa-miR-92a-3p
- hsa-miR-92b-3p
- hsa-miR-93-3p
- hsa-miR-93-5p
- hsa-miR-935
- hsa-miR-940
- hsa-miR-96-5p
- hsa-miR-98-5p
- hsa-miR-99a-5p
- hsa-miR-99b-5p

microRNA set: GO0071013 catalytic step 2 spliceosome
